microRNA set: GGCCUGU
Species: Homo sapiens
Database: miEAA, miRBase Seed family mature

microRNAs (1):
hsa-miR-6735-3p
